# PPARA (peroxisome proliferator activated receptor alpha)

Organism: Homo sapiens
Source: ChEA3, GTEx co-expression library
Content: the 300 genes whose expression follows the factor's most closely across GTEx samples

Co-expressed genes (300):
SLC25A20, TACO1, ACADS, ACAA2, ACAT1, CLYBL, LDHD, ETFA, MMUT, PHYH, SPRYD4, ETFDH, SUCLG2, GPT, ACADSB, SDHD, PANK1, CPT2, MMACHC, DHTKD1, PXMP2, TLCD4, DBT, ADI1, GUCD1,
FH, GCDH, HSDL2, SDHB, MAIP1, AK3, ACADM, ECHS1, SCP2, HMGCL, MMAA, PNPO, NNT, GATD3, HADH, STBD1, SUOX, AIFM1, PLA2G12B, CMBL, TTC38, SAR1B, FYB2, SEPHS2, ECI2,
GOT2, NDUFV2, HOGA1, A1CF, ECI1, TMEM220-AS1, DECR2, UGP2, EHHADH, MRPS18B, ETFB, ESRRA, NUDT13, MPST, ECH1, SMIM2-AS1, POLDIP2, MRPS35, CLUH, HIBADH, NAT2, SLC25A30, NR1I2, GRHPR, DECR1,
MRPL46, TMEM82, BPHL, WWP1, MTIF2, HADHA, NDUFS1, FGGY, ZNF684, SMLR1, MTRES1, HNF1A, NR1H4, PBLD, SLC28A1, CIAO2A, TMEM220, APOB, MRPL2, VWA8, HADHB, PDSS2, SLC37A4, ABCC6, SATL1,
TCAIM, ADHFE1, DNAJA3, MRPL34, SDHC, PRADC1, KHK, ACSM5, SLC38A4, MLYCD, TMEM192, ALDH4A1, ABCG8, HNF4A, AFG3L2, ABCB4, FXN, SDHA, KGD4, IDH2, PAH, CYP4F2, ACOX2, DMRTA1, DLD,
C6, MPC1, NUDT7, HINT2, PROX1, ACOT13, UQCRFS1, AGXT, MTHFD1, MRPL19, PIPOX, COQ5, HNF4A-AS1, MOGAT2, ACY1, UQCRQ, SLC38A3, CYP2C9, ABCG5, PCBD1, ANGPTL3, KNG1, EXOC3L4, FAHD1, DDO,
TMEM143, CYP8B1, ACOT2, NADK2, MCCC2, BHMT2, SLC25A42, KLKB1, NR1I3, SLC2A2, COQ9, SERPINF2, ITIH1, TST, SUCLG1, PCBD2, MDH2, GAS2, RIDA, PROC, PDHX, ITIH4, CPS1, MAT1A, ACSM2B,
MTARC2, UQCRC2, DMGDH, APOC3, BCO2, ALDH8A1, NDUFA9, BCKDHB, DHRS4L2, GOT1, MRPS28, F9, ABCC2, ABCC6P1, ACSM2A, F7, PEX13, TFR2, C8G, TFB2M, MRPL15, GLYCTK, PFKFB1, GCGR, DNAJC19,
CFHR2, F11, PTGR2, DDT, HPD, HAO1, ISOC2, APOC2, SPR, CYP2D6, APOM, ABCC6P2, GLYATL1, LAMA5-AS1, SLC35D1, DHRS4, APOA5, SLC25A13, TMEM176A, MASP2, TMEM177, GCKR, VTN, NUDT12, C8A,
SEC16B, SIRT5, SERPINC1, RPP14, HPR, ACO2, TDO2, PGM1, ADRA1A, PLG, PCCB, PDHA1, HABP2, APCS, PRAP1, APOH, SLC27A5, BKGD, F2, XYLB, LINC02027, MYOM1, TTPA, OTC, SLC22A7,
DPYS, GRTP1, CBR4, AFM, PLGLA, TMEM176B, ASGR1, NEU4, ANG, CYP4A11, CYP2J2, PON1, CHCHD10, ADH6, A1BG, CDC37L1, DCXR, GAMT, CLPX, OXSM, MCEE, BAAT, SLC25A47, C8B, CYP2E1,
SERPIND1, C3P1, ACOT12, F12, NDUFS2, NIT2, APOC4, SLC22A9, LINC02499, ACAA1, SLC22A1, APOA2, TIMM21, CPB2, ENDOG, RDH16, HAO2, SAA4, PRDX3, SLC22A25, PCCA, C5, ADGRA3, BDH1, ALDH1L1
